Organism: Homo sapiens
Source: Enrichr library Orphanet Augmented 2021
Set type: genes associated with a disease
Resource: http://www.orphadata.org/

Genes (104):
- SMCR8 (SMCR8-C9orf72 complex subunit)
- RANBP9 (RAN binding protein 9)
- SGTB (small glutamine rich tetratricopeptide repeat co-chaperone beta)
- G3BP2 (G3BP stress granule assembly factor 2)
- ACTR2 (actin related protein 2)
- GNA13 (G protein subunit alpha 13)
- AGFG1 (ArfGAP with FG repeats 1)
- PPP4R2 (protein phosphatase 4 regulatory subunit 2)
- MTPN (myotrophin)
- PUM2 (pumilio RNA binding family member 2)
- PAFAH1B1 (platelet activating factor acetylhydrolase 1b regulatory subunit 1)
- UBXN7 (UBX domain protein 7)
- ATP11B (ATPase phospholipid transporting 11B (putative))
- RALGAPB (Ral GTPase activating protein non-catalytic subunit beta)
- RNMT (RNA guanine-7 methyltransferase)
- AGTPBP1 (ATP/GTP binding carboxypeptidase 1)
- KCMF1 (potassium channel modulatory factor 1)
- GABPA (GA binding protein transcription factor subunit alpha)
- FAM168B (family with sequence similarity 168 member B)
- ZNF770 (zinc finger protein 770)
- DDX3X (DEAD-box helicase 3 X-linked)
- HIRA (histone cell cycle regulator)
- FBXL14 (F-box and leucine rich repeat protein 14)
- MSL1 (MSL complex subunit 1)
- TAB2 (TGF-beta activated kinase 1 (MAP3K7) binding protein 2)
- RYBP (RING1 and YY1 binding protein)
- CTCF (CCCTC-binding factor)
- LSM14B (LSM family member 14B)
- PPTC7 (protein phosphatase targeting COQ7)
- KHDRBS1 (KH RNA binding domain containing, signal transduction associated 1)
- CDK17 (cyclin dependent kinase 17)
- HNRNPL (heterogeneous nuclear ribonucleoprotein L)
- UBQLN1 (ubiquilin 1)
- KRAS (KRas proto-oncogene, GTPase)
- SENP3 (SUMO specific peptidase 3)
- IPMK (inositol polyphosphate multikinase)
- GNB1 (G protein subunit beta 1)
- MTMR1 (myotubularin related protein 1)
- PIKFYVE (phosphoinositide kinase, FYVE-type zinc finger containing)
- ZBTB34 (zinc finger and BTB domain containing 34)
- NUS1 (NUS1 dehydrodolichyl diphosphate synthase subunit)
- ZRANB1 (zinc finger RANBP2-type containing 1)
- WDR82 (WD repeat domain 82)
- EPC2 (enhancer of polycomb 2)
- RBM27 (RNA binding motif protein 27)
- UBE2R2 (ubiquitin conjugating enzyme E2 R2)
- ASB7 (ankyrin repeat and SOCS box containing 7)
- SUZ12 (SUZ12 polycomb repressive complex 2 subunit)
- UBP1 (upstream binding protein 1)
- RNF38 (ring finger protein 38)
- USP12 (ubiquitin specific peptidase 12)
- YY1 (YY1 transcription factor)
- OSBPL8 (oxysterol binding protein like 8)
- ATXN7L3 (ataxin 7 like 3)
- ABHD17B (abhydrolase domain containing 17B, depalmitoylase)
- CAB39 (calcium binding protein 39)
- CALM3 (calmodulin 3)
- ZBTB18 (zinc finger and BTB domain containing 18)
- SBF1 (SET binding factor 1)
- RAB8B (RAB8B, member RAS oncogene family)
- CBL (Cbl proto-oncogene)
- CARMIL2 (capping protein regulator and myosin 1 linker 2)
- TNKS2 (tankyrase 2)
- MAP2K2 (mitogen-activated protein kinase kinase 2)
- OXSR1 (oxidative stress responsive kinase 1)
- LEMD3 (LEM domain containing 3)
- INPP4A (inositol polyphosphate-4-phosphatase type I A)
- CRKL (CRK like proto-oncogene, adaptor protein)
- RASA2 (RAS p21 protein activator 2)
- PPP4R3A (protein phosphatase 4 regulatory subunit 3A)
- TCF20 (transcription factor 20)
- PPP1R9B (protein phosphatase 1 regulatory subunit 9B)
- MAP2K1 (mitogen-activated protein kinase kinase 1)
- WAC (WW domain containing adaptor with coiled-coil)
- XPO6 (exportin 6)
- WDR26 (WD repeat domain 26)
- BRD1 (bromodomain containing 1)
- RAPGEF1 (Rap guanine nucleotide exchange factor 1)
- CDK5R1 (cyclin dependent kinase 5 regulatory subunit 1)
- PPP3R1 (protein phosphatase 3 regulatory subunit B, alpha)
- EXOC8 (exocyst complex component 8)
- MAPK1 (mitogen-activated protein kinase 1)
- SMCHD1 (structural maintenance of chromosomes flexible hinge domain containing 1)
- USP7 (ubiquitin specific peptidase 7)
- SIRT1 (sirtuin 1)
- SPAST (spastin)
- CSNK1G2 (casein kinase 1 gamma 2)
- NUP153 (nucleoporin 153)
- MEX3C (mex-3 RNA binding family member C)
- BRAF (B-Raf proto-oncogene, serine/threonine kinase)
- AKIRIN1 (akirin 1)
- FAM199X (family with sequence similarity 199, X-linked)
- GTF2A1 (general transcription factor IIA subunit 1)
- TRAPPC10 (trafficking protein particle complex subunit 10)
- KLHL15 (kelch like family member 15)
- RAP2A (RAP2A, member of RAS oncogene family)
- NUP58 (nucleoporin 58)
- LSM14A (LSM14A mRNA processing body assembly factor)
- EEF2 (eukaryotic translation elongation factor 2)
- STRN (striatin)
- GRK2 (G protein-coupled receptor kinase 2)
- ZDHHC20 (zDHHC palmitoyltransferase 20)
- NUFIP2 (nuclear FMR1 interacting protein 2)
- REXO1 (RNA exonuclease 1 homolog)

Set: Cardiofaciocutaneous syndrome ORPHA:1340
